hsa-miR-4305
Homo sapiens, Harmonizome dataset TargetScan Predicted Conserved microRNA Targets

Link: http://www.targetscan.org/cgi-bin/targetscan/vert_70/targetscan.cgi?mirg=hsa-miR-4305
Set type: microRNA
Association: target gene-microRNA associations predicted using conserved miRNA seed sequences
Measurement: association by computational motif search

Genes (154):
STIL, STK38L, ST6GAL2, KLF15, BACH2, PROX1, TANGO6, MARK1, REG1B, PDE7B, CUL4A, DLGAP1, CREBRF, MTOR, SMAD2, PAFAH1B1, ANKEF1, CDH8, PCDHA6, PCDHA1, PCDHA3, PCDHA9, XTBD1, PCDHA13, PCDHA12,
PCDHAC2, PCDHA2, PCDHA5, CD226, PCDHA4, PCDHA8, PCDHA7, DLGAP4, PCDHA10, PCDHAC1, PCDHA11, STMN3, WASF2, ENAH, PPP6C, PABPC4L, RABEP1, SNX27, LHFPL2, G3BP1, RP2, ARSB, KIF5C, CPEB3, RYBP,
KIF3B, DACH1, PTGS1, PI15, HS6ST1, CPNE8, BHLHE41, FOXF2, TMEM201, NRG3, LDLRAD4, CACNB2, NFATC4, AFF3, DESI1, PDS5A, RTN4RL1, SLC16A9, GLCE, HYCC1, OTX1, PEA15, SEC61A1, XYLT1, SCARB2,
FGR, UHMK1, TSC22D2, LINC02872, CCND1, HOXB9, EBF3, SLC12A6, ERC2, PRRC2C, KCNT2, PPP2R1A, CDK5R1, TSPAN7, SULF1, CPEB4, KIT, C2orf68, RAP1GDS1, TCF4, RGL1, AFF1, ERGIC2, LRRC2, FAM13A,
NANOS1, SGMS2, EPN2, ARID1B, RPRD2, PGRMC1, PAK5, SCUBE3, WNK1, ERMN, RDH10, FNBP1L, ECT2L, PLXNA4, DYRK2, NEK9, RBM12, RHO, PAPPA, BICRAL, AKAP6, SP3, TGFB2, CALB1, NTM,
RANBP17, DAG1, NFE2L1, CDH4, TAOK2, SEC62, USP7, LRRFIP1, MBNL1, E2F7, KCNK10, CPSF6, SH3RF3, SLC22A23, KLF12, TAOK1, IL6ST, DUSP4, KCMF1, PGPEP1, PAQR8, CLMN, NUFIP2, GPR83, AQP2,
RBMS3, ONECUT2, CTC1, GATAD2B
